peripheral nervous system (part 4 of 4)
Mus musculus, Alliance of Genome Resources curated wild-type expression

Identifier: EMAPA:16665
Parent terms: part of nervous system
Child terms with annotated genes: spinal component of peripheral nervous system (3936); autonomic nervous system (930); peripheral nerve trunk (66); tail peripheral nervous system (75); enteric nervous system (314); peripheral nervous system ganglion (3883); peripheral nerve (288); femoral nerve (4); spinal ganglion or nerve (3805); somatic nervous system (2); peripheral nerve fiber (7)
Aspect: anatomical structure
Further genes annotated only to more specific terms: 2612

Genes expressed here, continued:
- Rab24: (TS28, knock-in reporter) PMID:24194600
- Rab34: (TS28, knock-in reporter) PMID:24194600
- Rab3ip: (TS28, knock-in reporter) PMID:24194600
- Rab40c (Rab40C, member RAS oncogene family): (TS28, knock-in reporter) PMID:24194600
- Rab4a: (TS28, knock-in reporter) PMID:24194600
- Rabac1: (TS28, knock-in reporter) PMID:24194600
- Racgap1: (TS24, RNA in situ) PMID:15226823
- Rad1: (TS28, knock-in reporter) PMID:24194600
- Rap2b: (TS28, knock-in reporter) PMID:24194600
- Rapgef1 (Rap guanine nucleotide exchange factor (GEF) 1): (TS28, knock-in reporter) PMID:24194600
- Rara: (TS22, RNA in situ) PMID:14681479
- Rars1: (TS22, RNA in situ) PMID:14681479
- Rasa1: (TS28, knock-in reporter) PMID:24194600
- Rasa3: (TS28, knock-in reporter) PMID:24194600
- Rasgrf1: (TS22, RNA in situ) PMID:14681479
- Rbl2: (TS28, knock-in reporter) PMID:24194600
- Rbm11: (TS22, RNA in situ) PMID:14681479
- Rbm34 (RNA binding motif protein 34): (TS28, knock-in reporter) PMID:24194600
- Rbm4: (TS22, RNA in situ) PMID:14681479
- Rbm4b: (TS28, knock-in reporter) PMID:24194600
- Rbms1: (TS28, knock-in reporter) PMID:24194600
- Rcan1: (TS22, RNA in situ) PMID:14681479
- Rcc2: (TS28, knock-in reporter) PMID:24194600
- Rcn1: (TS23, RNA in situ) PMID:21267068
- Rdh13: (TS22, RNA in situ) PMID:14681479
- Rdx (radixin): (TS28, knock-in reporter) PMID:24194600
- Rec8 (REC8 meiotic recombination protein): (TS22, RNA in situ) PMID:14681479
- Reln: (TS22, RNA in situ) PMID:14681479
- Rer1: (TS28, knock-in reporter) PMID:24194600
- Ret: (TS20, RNA in situ) PMID:8221886; (TS15, RNA in situ) PMID:18565740; 1 more
- Rev3l: (TS28, knock-in reporter) PMID:24194600
- Rexo2: (TS28, knock-in reporter) PMID:24194600
- Rexo4: (TS28, knock-in reporter) PMID:24194600
- Rflna: (TS20, RNA in situ) PMID:15661651
- Rflnb: (TS20, RNA in situ) PMID:15661651
- Rft1: (TS28, knock-in reporter) PMID:24194600
- Rfx7: (TS22, RNA in situ) PMID:14681479; (TS28, knock-in reporter) PMID:24194600
- Rgmb: (TS17, RNA in situ) PMID:14678836
- Rgp1: (TS28, knock-in reporter) PMID:24194600
- Rgs5: (TS28, knock-in reporter) PMID:24194600
- Rhbdl3 (rhomboid like 3): (TS28, knock-in reporter) PMID:24194600
- Rhob: (TS15, RNA in situ) PMID:10906464; (TS19, RNA in situ) PMID:10906464
- Rhobtb2: (TS21, RNA in situ) PMID:15567721; (TS17, RNA in situ) PMID:15567721; 2 more
- Ric8a: (TS28, knock-in reporter) PMID:24194600
- Ric8b: (TS28, knock-in reporter) PMID:24194600
- Rilpl2: (TS28, knock-in reporter) PMID:24194600
- Rimklb: (TS28, knock-in reporter) PMID:24194600
- Rin3: (TS28, knock-in reporter) PMID:24194600
- Rint1: (TS28, knock-in reporter) PMID:24194600
- Rnaset2b: (TS28, knock-in reporter) PMID:24194600
- Rnf10: (TS28, knock-in reporter) PMID:24194600
- Rnf11: (TS22, RNA in situ) PMID:14681479
- Rnf121: (TS28, knock-in reporter) PMID:24194600
- Rnf128: (TS22, RNA in situ) PMID:14681479
- Rnf13: (TS28, knock-in reporter) PMID:24194600
- Rnf138: (TS23, RNA in situ) PMID:21267068
- Rnf149: (TS22, RNA in situ) PMID:14681479
- Rnf169: (TS24, RNA in situ) PMID:15226823
- Rnf186 (ring finger protein 186): (TS28, knock-in reporter) PMID:24194600
- Rnf25: (TS28, knock-in reporter) PMID:24194600
- Rnft2: (TS28, knock-in reporter) PMID:24194600
- Rnmt (RNA (guanine-7-) methyltransferase): (TS28, knock-in reporter) PMID:24194600
- Rpe (ribulose-5-phosphate-3-epimerase): (TS22, RNA in situ) PMID:14681479
- Rpp14: (TS22, RNA in situ) PMID:14681479
- Rpp25: (TS22, RNA in situ) PMID:14681479
- Rps6ka2: (TS22, RNA in situ) PMID:14681479
- Rptor: (TS28, knock-in reporter) PMID:24194600
- Rrm1: (TS28, knock-in reporter) PMID:24194600
- Rrm2b: (TS22, RNA in situ) PMID:14681479
- Rrp8: (TS28, knock-in reporter) PMID:24194600
- Rsph1: (TS22, RNA in situ) PMID:14681479
- Rtn1: (TS24, RNA in situ) PMID:15226823
- Rtn2: (TS22, RNA in situ) PMID:14681479
- Rtn4ip1: (TS28, knock-in reporter) PMID:24194600
- Rtn4r: (TS21, RNA in situ) PMID:14664809
- Rtn4rl1: (TS21, RNA in situ) PMID:14664809
- Rtn4rl2: (TS21, RNA in situ) PMID:14664809
- Rtraf: (TS28, knock-in reporter) PMID:24194600
- Rufy3: (TS28, RNA in situ) PMID:15226823
- Rundc3a: (TS28, knock-in reporter) PMID:24194600
- Runx1: (TS22, RNA in situ) PMID:14681479
- Runx1t1: (TS22, RNA in situ) PMID:14681479
- Runx2: (TS22, RNA in situ) PMID:14681479
- Runx3: (TS22, RNA in situ) PMID:14681479
- Rxrg: (TS22, RNA in situ) PMID:14681479
- Rybp: (TS28, immunohistochemistry) PMID:16055728
- Ryk: (TS22, RNA in situ) PMID:14681479
- Ryr2: (TS28, knock-in reporter) PMID:24194600
- S100a10: (TS22, RNA in situ) PMID:14681479
- S100b (S100 protein, beta polypeptide, neural): (TS22, RNA in situ) PMID:14681479; (TS20, immunohistochemistry) PMID:8787758
- Sall1 (spalt like transcription factor 1): (TS17, RNA in situ) PMID:11231076
- Sars1: (TS28, knock-in reporter) PMID:24194600; (TS22, RNA in situ) PMID:14681479
- Sars2: (TS22, RNA in situ) PMID:14681479
- Sart1: (TS28, knock-in reporter) PMID:24194600
- Sat1: (TS22, RNA in situ) PMID:14681479
- Satb1: (TS28, knock-in reporter) PMID:24194600; (TS22, RNA in situ) PMID:14681479
- Sbk1: (TS22, RNA in situ) PMID:14681479
- Scaf4: (TS22, RNA in situ) PMID:14681479
- Scamp5: (TS28, knock-in reporter) PMID:24194600
- Scarb1: (TS28, knock-in reporter) PMID:24194600
- Scd2: (TS22, RNA in situ) PMID:14681479
- Scg2: (TS22, RNA in situ) PMID:14681479; (TS28, knock-in reporter) PMID:24194600
- Scg5: (TS18, RNA in situ) PMID:7824189
- Scly: (TS22, RNA in situ) PMID:14681479
- Sdc4: (TS28, knock-in reporter) PMID:24194600
- Sdha: (TS22, RNA in situ) PMID:14681479; (TS28, knock-in reporter) PMID:24194600
- Sdhb: (TS22, RNA in situ) PMID:14681479
- Sdhc: (TS22, RNA in situ) PMID:14681479; (TS28, knock-in reporter) PMID:24194600
- Sdhd: (TS22, RNA in situ) PMID:14681479
- Sec11c: (TS22, RNA in situ) PMID:14681479
- Sem1: (TS22, RNA in situ) PMID:14681479
- Sema3c: (TS22, RNA in situ) PMID:14681479
- Sema3f: (TS28, knock-in reporter) PMID:24194600
- Sema4d: (TS28, knock-in reporter) PMID:24194600
- Sema4g: (TS24, RNA in situ) PMID:15226823; (TS22, RNA in situ) PMID:10495281
- Sema5a: (TS22, RNA in situ) PMID:14681479
- Sema6a: (TS28, knock-in reporter) PMID:24194600
- Sema7a: (TS22, RNA in situ) PMID:14681479
- Septin5: (TS23, RNA in situ) PMID:10940632; (TS22, RNA in situ) PMID:14681479
- Septin7: (TS22, RNA in situ) PMID:14681479
- Serpinf1: (TS22, RNA in situ) PMID:14681479
- Sertad4b (SERTA domain containing 4B): (TS28, knock-in reporter) PMID:24194600; (TS22, RNA in situ) PMID:14681479
- Sesn1: (TS28, knock-in reporter) PMID:24194600
- Setd1a: (TS22, RNA in situ) PMID:14681479
- Setd5: (TS22, RNA in situ) PMID:14681479
- Setd6 (SET domain containing 6): (TS28, knock-in reporter) PMID:24194600
- Setd7: (TS22, RNA in situ) PMID:14681479
- Setmar: (TS22, RNA in situ) PMID:14681479
- Sez6l2: (TS24, RNA in situ) PMID:15226823
- Sfn: (TS22, RNA in situ) PMID:14681479
- Sfrp4: (TS22, RNA in situ) PMID:14681479
- Sfrp5: (TS22, RNA in situ) PMID:14681479
- Sfxn1: (TS28, knock-in reporter) PMID:24194600
- Sfxn5: (TS28, knock-in reporter) PMID:24194600
- Sgk3: (TS22, RNA in situ) PMID:14681479
- Sh3bgr: (TS22, RNA in situ) PMID:14681479
- Sh3gl2: (TS20, RNA in situ) PMID:10816441
- Sh3gl3: (TS20, RNA in situ) PMID:10816441
- Sh3tc2: (TS28, knock-in reporter) PMID:24194600
- Shc4: (TS22, immunohistochemistry) PMID:21117147
- Shh: (TS22, RNA in situ) PMID:14681479; (TS28, knock-in reporter) PMID:24194600
- Siah1b: (TS22, RNA in situ) PMID:14681479
- Sik1: (TS22, RNA in situ) PMID:14681479
- Sipa1l1: (TS28, knock-in reporter) PMID:24194600
- Sirt3: (TS28, knock-in reporter) PMID:24194600
- Sirt4: (TS28, knock-in reporter) PMID:24194600
- Six2: (TS22, RNA in situ) PMID:14681479
- Ska2: (TS28, knock-in reporter) PMID:24194600
- Slc12a9: (TS22, RNA in situ) PMID:14681479
- Slc13a1: (TS22, RNA in situ) PMID:14681479
- Slc13a2 (solute carrier family 13 (sodium-dependent dicarboxylate transporter), member 2): (TS22, RNA in situ) PMID:14681479
- Slc15a2: (TS22, RNA in situ) PMID:14681479
- Slc16a3 (solute carrier family 16 (monocarboxylic acid transporters), member 3): (TS28, knock-in reporter) PMID:24194600
- Slc16a7: (TS22, RNA in situ) PMID:14681479
- Slc17a5: (TS24, immunohistochemistry) PMID:16023578; (TS19, immunohistochemistry) PMID:16023578; 4 more
- Slc17a6: (TS28, knock-in reporter) PMID:24194600
- Slc18a2: (TS22, RNA in situ) PMID:14681479
- Slc19a1: (TS22, RNA in situ) PMID:14681479
- Slc20a1: (TS22, RNA in situ) PMID:14681479
- Slc22a13: (TS22, RNA in situ) PMID:14681479
- Slc22a15: (TS22, RNA in situ) PMID:14681479
- Slc22a17: (TS22, RNA in situ) PMID:14681479
- Slc25a22: (TS22, RNA in situ) PMID:14681479
- Slc25a3 (solute carrier family 25 (mitochondrial carrier, phosphate carrier), member 3): (TS22, RNA in situ) PMID:14681479
- Slc25a46: (TS22, RNA in situ) PMID:14681479
- Slc26a7: (TS22, RNA in situ) PMID:14681479
- Slc27a1: (TS22, RNA in situ) PMID:14681479
- Slc27a3 (solute carrier family 27 (fatty acid transporter), member 3): (TS22, RNA in situ) PMID:14681479
- Slc27a4: (TS22, RNA in situ) PMID:14681479
- Slc27a6: (TS22, RNA in situ) PMID:14681479
- Slc2a12: (TS22, RNA in situ) PMID:14681479
- Slc31a1: (TS22, RNA in situ) PMID:14681479
- Slc32a1: (TS22, RNA in situ) PMID:14681479
- Slc35e4: (TS22, RNA in situ) PMID:14681479
- Slc35f2: (TS22, RNA in situ) PMID:14681479
- Slc38a10: (TS22, RNA in situ) PMID:14681479
- Slc39a1: (TS22, RNA in situ) PMID:14681479
- Slc39a3 (solute carrier family 39 (zinc transporter), member 3): (TS22, RNA in situ) PMID:14681479
- Slc39a4: (TS22, RNA in situ) PMID:14681479
- Slc41a3: (TS22, RNA in situ) PMID:14681479
- Slc45a3: (TS22, RNA in situ) PMID:14681479
- Slc4a10: (TS26, RNA in situ) PMID:15567717
- Slc4a8: (TS22, RNA in situ) PMID:14681479
- Slc50a1: (TS28, knock-in reporter) PMID:24194600
- Slc5a3: (TS22, RNA in situ) PMID:14681479
- Slc67a1: (TS22, RNA in situ) PMID:14681479
- Slc6a1: (TS22, RNA in situ) PMID:14681479
- Slc6a17: (TS22, RNA in situ) PMID:14681479
- Slc6a8: (TS22, RNA in situ) PMID:14681479
- Slc7a4: (TS22, RNA in situ) PMID:14681479
- Slc8a1: (TS22, RNA in situ) PMID:14681479
- Slc9a1: (TS22, RNA in situ) PMID:14681479
- Slc9a8: (TS22, RNA in situ) PMID:14681479
- Slc9a9: (TS22, RNA in situ) PMID:14681479
- Slc9d1: (TS28, knock-in reporter) PMID:24194600
- Slco2a1: (TS22, RNA in situ) PMID:14681479
- Slit2: (TS22, RNA in situ) PMID:14681479
- Smad1: (TS22, RNA in situ) PMID:14681479
- Smarca4: (TS22, RNA in situ) PMID:14681479
- Smarca5: (TS22, RNA in situ) PMID:14681479
- Smc1a: (TS22, RNA in situ) PMID:14681479
- Smim11 (small integral membrane protein 11): (TS22, RNA in situ) PMID:14681479; (TS28, knock-in reporter) PMID:24194600
- Smoc2 (SPARC related modular calcium binding 2): (TS28, knock-in reporter) PMID:24194600; (TS22, RNA in situ) PMID:22152679
- Smpd1: (TS22, RNA in situ) PMID:14681479
- Smpd3 (sphingomyelin phosphodiesterase 3, neutral): (TS22, RNA in situ) PMID:14681479
- Smpd4: (TS22, RNA in situ) PMID:14681479
- Smurf1: (TS28, knock-in reporter) PMID:24194600
- Snap25: (TS24, RNA in situ) PMID:15226823
- Snapc1: (TS28, knock-in reporter) PMID:24194600
- Snapin: (TS28, knock-in reporter) PMID:24194600
- Sncb: (TS28, knock-in reporter) PMID:24194600; (TS24, RNA in situ) PMID:15226823
- Sned1: (TS25, RNA in situ) PMID:15162516
- Snhg8: (TS22, RNA in situ) PMID:14681479
- Snrnp200: (TS28, knock-in reporter) PMID:24194600
- Snw1: (TS22, RNA in situ) PMID:14681479
- Snx18: (TS28, knock-in reporter) PMID:24194600
- Snx3: (TS28, knock-in reporter) PMID:24194600
- Sod1 (superoxide dismutase 1, soluble): (TS22, RNA in situ) PMID:14681479
- Sod2: (TS22, RNA in situ) PMID:14681479
- Son: (TS22, RNA in situ) PMID:14681479
- Sorl1: (TS28, knock-in reporter) PMID:24194600
- Sort1 (sortilin 1): (TS28, knock-in reporter) PMID:24194600
- Sostdc1 (sclerostin domain containing 1): (TS27, knock-in reporter) PMID:23994639
- Sox10: (TS28, knock-in reporter) PMID:24194600; (TS24, knock-in reporter) PMID:23333945; 9 more
- Sox11: (TS20, knock-in reporter) PMID:15254231; (TS22, RNA in situ) PMID:14681479; 4 more
- Sox12: (TS17, RNA in situ) PMID:18403418; (TS20, RNA in situ) PMID:18403418; 2 more
- Sox18: (TS28, knock-in reporter) PMID:24194600
- Sox2: (TS22, RNA in situ) PMID:14681479
- Sox4: (TS22, RNA in situ) PMID:14681479; (TS22, RNA in situ) PMID:18403418; 3 more
- Sox5: (TS22, RNA in situ) PMID:14681479
- Sox8: (TS20, knock-in reporter) PMID:19638316; (TS22, knock-in reporter) PMID:11564878; 1 more
- Sparcl1: (TS20, RNA in situ) PMID:9199668
- Spast: (TS22, RNA in situ) PMID:14681479
- Spats1: (TS28, knock-in reporter) PMID:24194600
- Spcs1: (TS22, RNA in situ) PMID:14681479
- Spi1: (TS28, knock-in reporter) PMID:24194600
- Spin1: (TS28, knock-in reporter) PMID:24194600
- Spock1: (TS28, RNA in situ) PMID:10842087; (TS28, immunohistochemistry) PMID:10842087
- Spon1 (spondin 1, (f-spondin) extracellular matrix protein): (TS20, RNA in situ) PMID:8221886
- Spp1: (TS28, knock-in reporter) PMID:24194600
- Spr (sepiapterin reductase): (TS22, RNA in situ) PMID:14681479
- Sprr1a: (TS22, RNA in situ) PMID:14681479
- Sprr1b: (TS28, knock-in reporter) PMID:24194600
- Sptbn2: (TS28, knock-in reporter) PMID:24194600
- Sptlc2: (TS22, RNA in situ) PMID:14681479
- Srd5a3: (TS28, knock-in reporter) PMID:24194600
- Srebf1: (TS22, RNA in situ) PMID:14681479
- Srgap3: (TS22, RNA in situ) PMID:14681479; (TS24, RNA in situ) PMID:15226823
- Srpk1: (TS22, RNA in situ) PMID:14681479
- Srprb: (TS28, knock-in reporter) PMID:24194600
- Srsf11: (TS28, knock-in reporter) PMID:24194600
- Sst: (TS22, RNA in situ) PMID:14681479
- St3gal1: (TS22, RNA in situ) PMID:14681479
- St6gal1: (TS22, RNA in situ) PMID:14681479
- St6galnac4: (TS22, RNA in situ) PMID:14681479
- St6galnac5: (TS22, RNA in situ) PMID:14681479
- St8sia1 (ST8 alpha-N-acetyl-neuraminide alpha-2,8-sialyltransferase 1): (TS22, RNA in situ) PMID:14681479
- Stambp: (TS28, knock-in reporter) PMID:24194600
- Stard10: (TS28, knock-in reporter) PMID:24194600
- Steap3: (TS28, knock-in reporter) PMID:24194600
- Stk25: (TS22, RNA in situ) PMID:14681479
- Stk38: (TS28, knock-in reporter) PMID:24194600; (TS22, RNA in situ) PMID:14681479
- Stmn1: (TS24, RNA in situ) PMID:15226823
- Stmn3: (TS22, RNA in situ) PMID:14681479
- Stmn4: (TS22, RNA in situ) PMID:14681479
- Stox2: (TS28, knock-in reporter) PMID:24194600
- Strn3: (TS28, knock-in reporter) PMID:24194600
- Strn4 (striatin, calmodulin binding protein 4): (TS28, knock-in reporter) PMID:24194600
- Stx16: (TS28, knock-in reporter) PMID:24194600
- Stx18: (TS28, knock-in reporter) PMID:24194600
- Stx2 (syntaxin 2): (TS28, knock-in reporter) PMID:24194600
- Stxbp1 (syntaxin binding protein 1): (TS17, RNA in situ) PMID:9817915; (TS25, RNA in situ) PMID:9817915; 2 more
- Sucla2: (TS22, RNA in situ) PMID:17626619; (TS22, RNA in situ) PMID:14681479
- Suclg1: (TS22, RNA in situ) PMID:14681479; (TS22, RNA in situ) PMID:17626619
- Suclg2: (TS22, RNA in situ) PMID:14681479; (TS22, RNA in situ) PMID:17626619
- Sult2b1: (TS22, RNA in situ) PMID:14681479
- Sun2: (TS28, knock-in reporter) PMID:24194600
- Suox: (TS22, RNA in situ) PMID:14681479
- Sv2a: (TS22, RNA in situ) PMID:14681479
- Sv2b: (TS22, RNA in situ) PMID:14681479
- Sv2c: (TS22, RNA in situ) PMID:14681479
- Svop: (TS22, RNA in situ) PMID:14681479
- Syncrip (synaptotagmin binding, cytoplasmic RNA interacting protein): (TS22, RNA in situ) PMID:14681479
- Syne1: (TS22, RNA in situ) PMID:14681479
- Synj1: (TS22, RNA in situ) PMID:14681479
- Synrg: (TS28, knock-in reporter) PMID:24194600
- Syp: (TS18, immunohistochemistry) PMID:26207754
- Syt1 (synaptotagmin I): (TS22, RNA in situ) PMID:14681479
- Syt11: (TS22, RNA in situ) PMID:14681479
- Syt13: (TS22, RNA in situ) PMID:14681479
- Syt2: (TS22, RNA in situ) PMID:14681479
- Syt3: (TS22, RNA in situ) PMID:14681479
- Syt4: (TS22, RNA in situ) PMID:14681479
- Syt5: (TS22, RNA in situ) PMID:14681479
- Syt6: (TS22, RNA in situ) PMID:14681479
- Syt7: (TS22, RNA in situ) PMID:14681479
- Tab2: (TS22, RNA in situ) PMID:14681479
- Tac1: (TS22, RNA in situ) PMID:14681479
- Tacr3: (TS22, RNA in situ) PMID:14681479
- Taf1d: (TS22, RNA in situ) PMID:14681479
- Taf3: (TS22, RNA in situ) PMID:14681479
- Taf6: (TS28, knock-in reporter) PMID:24194600
- Taldo1: (TS22, RNA in situ) PMID:14681479
- Tars1: (TS22, RNA in situ) PMID:14681479
- Tars3: (TS22, RNA in situ) PMID:14681479
- Tatdn2: (TS28, knock-in reporter) PMID:24194600
- Tbck: (TS28, knock-in reporter) PMID:24194600
- Tbk1: (TS22, RNA in situ) PMID:14681479
- Tbkbp1: (TS28, knock-in reporter) PMID:24194600
- Tcaim: (TS28, knock-in reporter) PMID:24194600
- Tceal3: (TS24, RNA in situ) PMID:15226823
- Tcf25: (TS22, RNA in situ) PMID:12107429
- Tcf7l1: (TS22, RNA in situ) PMID:14681479
- Tcf7l2: (TS22, RNA in situ) PMID:14681479
- Tdg: (TS22, RNA in situ) PMID:9794235
- Tecr: (TS22, RNA in situ) PMID:14681479
- Tenm1: (TS22, RNA in situ) PMID:14681479
- Tenm2: (TS22, RNA in situ) PMID:14681479
- Tenm3 (teneurin transmembrane protein 3): (TS22, RNA in situ) PMID:14681479
- Tesk2: (TS22, RNA in situ) PMID:14681479
- Tex2 (testis expressed gene 2): (TS28, knock-in reporter) PMID:24194600
- Tfdp1: (TS19, RNA in situ) PMID:9376316; (TS26, RNA in situ) PMID:9376316
- Tgfbr1: (TS22, RNA in situ) PMID:14681479
- Tgm3: (TS22, RNA in situ) PMID:14681479
- Tgtp1: (TS22, RNA in situ) PMID:14681479
- Tgtp2: (TS22, RNA in situ) PMID:14681479
- Th: (TS22, RNA in situ) PMID:14681479
- Thada: (TS28, knock-in reporter) PMID:24194600
- Thra: (TS22, RNA in situ) PMID:14681479; (TS28, knock-in reporter) PMID:24194600
- Thsd1: (TS28, knock-in reporter) PMID:24194600
- Thtpa: (TS22, RNA in situ) PMID:14681479
- Timm22: (TS28, knock-in reporter) PMID:24194600
- Timp3: (TS28, knock-in reporter) PMID:24194600
- Tiprl: (TS28, knock-in reporter) PMID:24194600
- Tk1: (TS22, RNA in situ) PMID:14681479
- Tkt: (TS22, RNA in situ) PMID:14681479
- Tle1: (TS22, RNA in situ) PMID:14681479
- Tle3: (TS22, RNA in situ) PMID:14681479
- Tle5: (TS22, RNA in situ) PMID:14681479
- Tlk1: (TS28, knock-in reporter) PMID:24194600
- Tlx1: (TS22, RNA in situ) PMID:14681479
- Tlx2: (TS22, RNA in situ) PMID:14681479
- Tm7sf2: (TS22, RNA in situ) PMID:14681479
- Tmco6: (TS28, knock-in reporter) PMID:24194600
- Tmeff1 (transmembrane protein with EGF-like and two follistatin-like domains 1): (TS22, RNA in situ) PMID:14681479
- Tmem129: (TS28, knock-in reporter) PMID:24194600
- Tmem131l: (TS22, RNA in situ) PMID:14681479
- Tmem14a: (TS28, knock-in reporter) PMID:24194600
- Tmem151b (transmembrane protein 151B): (TS28, knock-in reporter) PMID:24194600
- Tmem161b: (TS28, knock-in reporter) PMID:24194600
- Tmem176b: (TS22, RNA in situ) PMID:14681479
- Tmem222: (TS28, knock-in reporter) PMID:24194600; (TS24, RNA in situ) PMID:15226823
- Tmem50b (transmembrane protein 50B): (TS22, RNA in situ) PMID:14681479
- Tmem51: (TS28, knock-in reporter) PMID:24194600
- Tmod2: (TS28, knock-in reporter) PMID:24194600
- Tmod3: (TS22, RNA in situ) PMID:14681479
- Tmx2: (TS28, knock-in reporter) PMID:24194600
- Tnfrsf1a: (TS28, knock-in reporter) PMID:24194600
- Tnks2: (TS28, knock-in reporter) PMID:24194600
- Tnni1: (TS28, knock-in reporter) PMID:24194600
- Tnni3: (TS22, RNA in situ) PMID:14681479
- Tnpo2: (TS28, knock-in reporter) PMID:24194600
- Tnrc6a: (TS22, RNA in situ) PMID:14681479
- Tnxb: (TS28, knock-in reporter) PMID:24194600
- Toe1: (TS28, knock-in reporter) PMID:24194600
- Tomm70a: (TS22, RNA in situ) PMID:14681479
- Top2a: (TS22, RNA in situ) PMID:14681479
- Top3a: (TS28, knock-in reporter) PMID:24194600
- Tor1aip1: (TS28, knock-in reporter) PMID:24194600
- Tox4: (TS28, knock-in reporter) PMID:24194600
- Tpcn1: (TS28, knock-in reporter) PMID:24194600
- Tpcn2: (TS28, knock-in reporter) PMID:24194600
- Tpi1: (TS22, RNA in situ) PMID:17626619; (TS22, RNA in situ) PMID:14681479
- Traf4: (TS22, RNA in situ) PMID:14681479
- Trappc10: (TS22, RNA in situ) PMID:14681479
- Trappc2b (trafficking protein particle complex 2B): (TS28, knock-in reporter) PMID:24194600
- Treh: (TS22, RNA in situ) PMID:14681479
- Trib2: (TS22, RNA in situ) PMID:14681479; (TS28, knock-in reporter) PMID:24194600
- Trim25: (TS22, RNA in situ) PMID:14681479
- Trim3: (TS28, knock-in reporter) PMID:24194600
- Trim39: (TS28, knock-in reporter) PMID:24194600
- Trim59: (TS28, knock-in reporter) PMID:24194600
- Trim9: (TS22, RNA in situ) PMID:14681479
- Trit1: (TS22, RNA in situ) PMID:14681479
- Trp53: (TS28, knock-in reporter) PMID:24194600
- Trp53bp2 (transformation related protein 53 binding protein 2): (TS22, RNA in situ) PMID:14681479
- Trp53inp2: (TS21, RNA in situ) PMID:17238154; (TS22, RNA in situ) PMID:17238154
- Trpm2: (TS22, RNA in situ) PMID:14681479
- Trpm7: (TS28, knock-in reporter) PMID:24194600
- Tsc22d1: (TS22, RNA in situ) PMID:14681479
- Tspan11: (TS28, knock-in reporter) PMID:24194600
- Tspan18: (TS28, knock-in reporter) PMID:24194600
- Tst: (TS22, RNA in situ) PMID:14681479
- Ttc3: (TS22, RNA in situ) PMID:14681479
- Ttl: (TS22, RNA in situ) PMID:14681479
- Ttyh1: (TS22, RNA in situ) PMID:14681479
- Tubb3: (TS23, immunohistochemistry) PMID:15749080; (TS15, immunohistochemistry) PMID:30390611; 11 more
- Tubb4a: (TS22, RNA in situ) PMID:14681479
- Tulp3: (TS28, knock-in reporter) PMID:24194600
- Tusc3: (TS23, RNA in situ) PMID:21267068; (TS22, RNA in situ) PMID:14681479
- Twf1: (TS22, RNA in situ) PMID:14681479
- Txnip: (TS22, RNA in situ) PMID:14681479
- Txnrd1: (TS22, RNA in situ) PMID:14681479
- Tyw1: (TS28, knock-in reporter) PMID:24194600
- Ube2b: (TS28, knock-in reporter) PMID:24194600
- Ube2g2: (TS22, RNA in situ) PMID:14681479
- Ube2k: (TS22, RNA in situ) PMID:14681479
- Ube2m: (TS28, knock-in reporter) PMID:24194600
- Ube2o: (TS28, knock-in reporter) PMID:24194600
- Ube3b: (TS22, RNA in situ) PMID:14681479
- Ube3c (ubiquitin protein ligase E3C): (TS22, RNA in situ) PMID:14681479
- Ube4b (ubiquitination factor E4B): (TS22, RNA in situ) PMID:14681479
- Ubr4: (TS22, RNA in situ) PMID:14681479
- Ubxn7: (TS28, knock-in reporter) PMID:24194600
- Uchl1: (TS20, immunohistochemistry) PMID:7600671; (TS22, RNA in situ) PMID:14681479; 5 more
- Uck1: (TS22, RNA in situ) PMID:14681479
- Uck2: (TS22, RNA in situ) PMID:14681479
- Ugt1a6a: (TS22, RNA in situ) PMID:14681479
- Ugt1a6b: (TS22, RNA in situ) PMID:14681479
- Ugt2b34: (TS22, RNA in situ) PMID:14681479
- Ulk2: (TS22, RNA in situ) PMID:14681479
- Uox: (TS22, RNA in situ) PMID:14681479
- Uqcr10: (TS22, RNA in situ) PMID:14681479
- Uqcr11: (TS22, RNA in situ) PMID:14681479
- Uqcrb (ubiquinol-cytochrome c reductase binding protein): (TS22, RNA in situ) PMID:14681479
- Uqcrc1: (TS22, RNA in situ) PMID:14681479
- Uqcrq: (TS22, RNA in situ) PMID:14681479
- Urod: (TS22, RNA in situ) PMID:14681479
- Uros: (TS22, RNA in situ) PMID:14681479
- Usf3: (TS28, knock-in reporter) PMID:24194600
- Usp14: (TS28, knock-in reporter) PMID:24194600
- Usp16 (ubiquitin specific peptidase 16): (TS22, RNA in situ) PMID:14681479
- Usp2: (TS28, knock-in reporter) PMID:24194600
- Usp22: (TS28, knock-in reporter) PMID:24194600
- Usp3: (TS28, knock-in reporter) PMID:24194600
- Usp38: (TS28, knock-in reporter) PMID:24194600
- Vamp2: (TS22, RNA in situ) PMID:14681479
- Vamp8: (TS28, knock-in reporter) PMID:24194600
- Vdac2: (TS22, RNA in situ) PMID:14681479
- Vezt: (TS28, knock-in reporter) PMID:24194600
- Vhl: (TS21, RNA in situ) PMID:8521303
- Vim (vimentin): (TS22, RNA in situ) PMID:14681479
- Vip: (TS22, RNA in situ) PMID:14681479
- Vldlr: (TS22, RNA in situ) PMID:14681479
- Vopp1: (TS24, RNA in situ) PMID:15226823
- Vps18: (TS22, RNA in situ) PMID:14681479
- Vps26c: (TS22, RNA in situ) PMID:14681479
- Vps4a: (TS28, knock-in reporter) PMID:24194600
- Vps9d1: (TS28, knock-in reporter) PMID:24194600
- Vtn: (TS26, RNA in situ) PMID:7544171
- Wapl: (TS22, RNA in situ) PMID:14681479
- Wars1 (tryptophanyl-tRNA synthetase1): (TS22, RNA in situ) PMID:14681479
- Wbp1l (WW domain binding protein 1 like): (TS28, knock-in reporter) PMID:24194600
- Wdr12: (TS28, knock-in reporter) PMID:24194600
- Whamm: (TS28, knock-in reporter) PMID:24194600
- Wif1: (TS22, RNA in situ) PMID:14681479
- Wnk1: (TS22, RNA in situ) PMID:14681479
- Wnt10b: (TS22, RNA in situ) PMID:14681479
- Wnt6: (TS22, RNA in situ) PMID:14681479
- Wnt8a: (TS22, RNA in situ) PMID:14681479
- Wnt9b: (TS22, RNA in situ) PMID:14681479
- Wt1: (TS22, RNA in situ) PMID:14681479
- Xpnpep3 (X-prolyl aminopeptidase 3, mitochondrial): (TS28, knock-in reporter) PMID:24194600
- Xpo1: (TS22, RNA in situ) PMID:14681479
- Xpot (exportin, tRNA (nuclear export receptor for tRNAs)): (TS28, knock-in reporter) PMID:24194600
- Xylt2: (TS22, RNA in situ) PMID:14681479
- Yars1: (TS22, RNA in situ) PMID:14681479
- Yju2: (TS28, knock-in reporter) PMID:24194600
- Ylpm1: (TS28, knock-in reporter) PMID:24194600
- Yod1: (TS28, knock-in reporter) PMID:24194600
- Ywhab (tyrosine 3-monooxygenase/tryptophan 5-monooxygenase activation protein, beta polypeptide): (TS24, RNA in situ) PMID:15226823
- Ywhae: (TS22, RNA in situ) PMID:14681479
- Ywhag: (TS22, RNA in situ) PMID:14681479
- Ywhah: (TS22, RNA in situ) PMID:14681479
- Zbtb16: (TS22, RNA in situ) PMID:14681479
- Zbtb20: (TS22, RNA in situ) PMID:14681479
- Zbtb4: (TS28, knock-in reporter) PMID:24194600
- Zbtb43 (zinc finger and BTB domain containing 43): (TS28, knock-in reporter) PMID:24194600
- Zbtb5 (zinc finger and BTB domain containing 5): (TS28, knock-in reporter) PMID:24194600
- Zdhhc24: (TS28, knock-in reporter) PMID:24194600
- Zeb2: (TS22, RNA in situ) PMID:14681479
- Zfand5: (TS22, RNA in situ) PMID:14681479
- Zfp2: (TS25, RNA in situ) PMID:3409867
- Zfp346: (TS28, knock-in reporter) PMID:24194600
- Zfp358 (zinc finger protein 358): (TS22, RNA in situ) PMID:14681479
- Zfp420: (TS28, knock-in reporter) PMID:24194600
- Zfp423: (TS22, RNA in situ) PMID:14681479
- Zfp516: (TS22, RNA in situ) PMID:14681479
- Zfp536: (TS28, knock-in reporter) PMID:24194600
- Zfp580: (TS28, knock-in reporter) PMID:24194600
- Zfp60: (TS28, knock-in reporter) PMID:24194600
- Zfp609: (TS28, knock-in reporter) PMID:24194600
- Zfp629: (TS24, RNA in situ) PMID:15226823
- Zfp655: (TS22, RNA in situ) PMID:14681479
- Zfp788: (TS22, RNA in situ) PMID:14681479
- Zfp830: (TS28, knock-in reporter) PMID:24194600
- Zfp871: (TS28, knock-in reporter) PMID:24194600
- Zfp961: (TS28, knock-in reporter) PMID:24194600
- Zfpl1: (TS28, knock-in reporter) PMID:24194600
- Zfyve21: (TS28, knock-in reporter) PMID:24194600
- Zhx3: (TS22, RNA in situ) PMID:14681479
- Znrd2: (TS24, RNA in situ) PMID:10512749
- Zscan21: (TS28, knock-in reporter) PMID:24194600
